Organism: Homo sapiens
Source: DSigDB
Evidence: text mining of abstracts

Genes named with it (3):
- CYP2C8 (cytochrome P450 family 2 subfamily C member 8): PMID 21277363, 21277363, 21277363, 21277363, 21277363, 21277363
- BBS9 (Bardet-Biedl syndrome 9): PMID 23947129, 23232242, 23852638, 23785992, 23267667, 22188409
- CDT1 (chromatin licensing and DNA replication factor 1): PMID 23506993, 22411726, 22411726, 24120885, 24120885, 23562926

Compound: aconitine
